GO term: purine nucleoside metabolic process
Species: Sus scrofa
Database: Gene Ontology annotations
Description: The chemical reactions and pathways involving one of a family of organic molecules consisting of a purine base covalently bonded to a sugar ribose (a ribonucleoside) or deoxyribose (a deoxyribonucleoside).
Identifier: GO:0042278
Synonyms: purine nucleoside metabolism
Parent terms: is a nucleoside metabolic process; is a purine-containing compound metabolic process
Child terms with annotated genes: purine nucleoside catabolic process (7); purine nucleoside biosynthetic process (6); purine deoxyribonucleoside metabolic process (4); purine ribonucleoside metabolic process (19)
Aspect: biological process
Evidence codes: IBA biological aspect of ancestor; IEA electronic annotation

Genes annotated directly (3):
- OARD1 (O-acyl-ADP-ribose deacylase 1): involved in, IBA; IEA
- MACROD1 (mono-ADP ribosylhydrolase 1): involved in, IBA; IEA
- MACROD2 (mono-ADP ribosylhydrolase 2): involved in, IBA; IEA

Further genes annotated to more specific terms (21):
ACP3, ADA, ADA2, ADI1, ADK, AHCY, APIP, DGUOK, ENOPH1, ENPP4, GDA, HPRT1, MAPDA, MRI1, MTAP, NT5C1A, NT5C1B, PGM2, PRTFDC1, URAD, XDH
